Organism: Drosophila melanogaster
Source: FlyBase gene groups

Members (8):
CG14411, CG5026, CG5177, IA-2, mop, Pez, Ptp36E, Sbf

Gene group: Pseudophosphatases (PSEU-PP)
Identifier: FBgg0001803
Parent terms: subgroup of Pseudoenzymes (PSENZ)
